Experiment (factor, PMID, method, cell type, species): E2F1 18555785 CHIPSEQ MESC MOUSE
Species: Mus musculus (genes given as human orthologs)
Database: ChEA3, literature ChIP-seq library
Content: genes bound by the factor in one published ChIP-seq study

Putative targets (3470):
A4GALT, AARD, AARS2, AARSD1, AASDHPPT, AATF, ABCB6, ABCB8, ABCC1, ABCC4, ABCC6, ABCE1, ABCF1, ABHD10, ABHD11, ABHD4, ABHD5, ABHD6, ABI1, ABRAXAS1, ABT1, ABTB1, ABTB2, ACAA2, ACAD10,
ACAD11, ACAD9, ACADM, ACADS, ACADVL, ACBD3, ACBD4, ACBD6, ACER3, ACKR3, ACLY, ACO2, ACOT1, ACOT9, ACP6, ACRBP, ACSL5, ACSS2, ACTB, ACTG1, ACTL6A, ACTN2, ACTN4, ACTR1A, ACTR1B,
ACTR5, ACTR6, ACTR8, ACVR1B, ACVR2A, ACY1, ACYP1, ACYP2, ADAM19, ADAM23, ADAR, ADARB1, ADAT1, ADAT2, ADCK5, ADGRE5, ADGRV1, ADHFE1, ADI1, ADIPOR2, ADK, ADM2, ADPRS, ADRB2, ADRM1,
ADSL, ADSS2, AEN, AFF4, AFG1L, AFG2A, AFG3L1P, AFG3L2, AGA, AGFG1, AGK, AGO2, AGPAT2, AGPAT4, AGPS, AGTRAP, AHCY, AHCYL1, AHDC1, AHNAK, AHSA1, AIFM1, AIMP1, AIMP2, AK2,
AK3, AKAP12, AKAP8, AKAP8L, AKTIP, ALAD, ALDH16A1, ALDH2, ALDH3A2, ALDH4A1, ALDH5A1, ALDH9A1, ALDOA, ALG1, ALG11, ALG2, ALG3, ALKBH2, ALKBH7, ALMS1, ALS2, AMACR, AMDHD2, AMMECR1, AMPH,
ANAPC1, ANAPC11, ANAPC4, ANAPC5, ANAPC7, ANGEL1, ANGPTL4, ANK3, ANKFY1, ANKRD26, ANKRD27, ANKRD28, ANKRD37, ANKRD39, ANKRD46, ANKRD9, ANKS3, ANO6, ANP32A, ANP32E, ANXA11, ANXA2, ANXA4, ANXA6, ANXA7,
AP1S1, AP2A1, AP2M1, AP3D1, AP4E1, AP4S1, APAF1, APBA3, APBB1, APBB2, APBB3, APEX2, API5, APLP1, APLP2, APOBEC1, APOE, APOOL, APRT, AQP3, AQR, ARAP1, ARC, ARFIP2, ARHGAP11A,
ARHGAP19, ARHGAP28, ARHGAP8, ARHGDIA, ARHGEF10, ARHGEF17, ARHGEF18, ARHGEF2, ARL4A, ARL5C, ARL6IP1, ARL6IP6, ARL8A, ARL8B, ARMC10, ARMC5, ARMCX1, ARPC4, ARPC5, ARRDC2, ARRDC3, ARRDC4, ARV1, AS3MT, ASAP3,
ASB13, ASB3, ASB6, ASCC1, ASF1A, ASF1B, ASNSD1, ASPH, ASPM, ASRGL1, ASS1, ATAD2, ATAD3A, ATAD5, ATCAY, ATE1, ATF2, ATF4, ATF5, ATF6, ATF7IP, ATG12, ATG16L1, ATG4C, ATIC,
ATL2, ATOX1, ATP1B1, ATP1B2, ATP1B3, ATP5F1A, ATP5F1B, ATP5F1C, ATP5F1D, ATP5F1E, ATP5IF1, ATP5MC2, ATP5MC3, ATP5MF, ATP5MG, ATP5PB, ATP5PO, ATP6AP1, ATP6V0B, ATP6V0C, ATP6V0E1, ATP6V1B2, ATP6V1C1, ATP6V1E1, ATP6V1F,
ATP6V1G1, ATP9A, ATP9B, ATPAF1, ATRX, ATXN10, ATXN3, ATXN7, ATXN7L2, AURKA, AURKB, AZI2, AZIN1, AZIN2, B2M, B3GALT6, B3GLCT, B3GNT5, B3GNT7, B4GALT6, BABAM2, BACH1, BAG2, BAG5, BAG6,
BAIAP2, BAK1, BAMBI, BANP, BAX, BAZ2A, BAZ2B, BBS2, BCAP31, BCAS2, BCAS3, BCAT1, BCHE, BCKDK, BCL2L1, BCL2L11, BCL7B, BCLAF1, BET1, BHLHE40, BICD2, BID, BIK, BIRC3, BLOC1S1,
BLOC1S3, BLOC1S6, BLVRB, BLZF1, BNIP3, BOC, BOLA1, BORCS5, BPHL, BPNT1, BPNT2, BPTF, BRD2, BRD7, BRF1, BRF2, BRI3, BRIP1, BRMS1L, BRPF1, BRPF3, BRWD1, BSG, BST2, BTAF1,
BTBD6, BTD, BTF3L4, BTG2, BUB1B, BUD23, BUD31, BZW2, C1GALT1C1, C1QBP, CABYR, CACYBP, CAD, CALCA, CALCOCO2, CALM1, CALM2, CALR, CALR3, CALU, CAND2, CAPN10, CAPNS1, CAPRIN1, CAPZA2,
CAPZB, CARHSP1, CARM1, CARS1, CASD1, CASP2, CASP3, CASP9, CAT, CAVIN1, CBFA2T2, CBR1, CBR4, CBS, CBX1, CBX2, CBY1, CCAR1, CCDC116, CCDC117, CCDC12, CCDC124, CCDC125, CCDC134, CCDC32,
CCDC71, CCDC85A, CCDC91, CCDC93, CCDC97, CCN1, CCN2, CCNA2, CCNB2, CCNC, CCND1, CCNDBP1, CCNE2, CCNL1, CCNY, CCPG1, CCS, CCT2, CCT3, CCT4, CCT5, CCT6A, CD151, CD164, CD24,
CD320, CD38, CD81, CD9, CDAN1, CDC23, CDC25A, CDC25C, CDC37, CDC42EP5, CDC45, CDC5L, CDCA4, CDCA7L, CDCA8, CDH1, CDH3, CDIPT, CDK18, CDK2AP1, CDK2AP2, CDK4, CDK5RAP1, CDK5RAP3, CDK9,
CDKL2, CDKL5, CDKN1A, CDNF, CDT1, CDYL2, CEBPB, CEBPZ, CELF1, CELSR3, CEMIP2, CENPB, CENPE, CENPH, CENPM, CENPO, CENPP, CENPQ, CENPS, CENPT, CEP152, CEP41, CEP55, CEP57, CEP72,
CEP85, CEPT1, CERKL, CERS5, CERT1, CETN3, CFAP100, CFAP20, CFDP1, CFL1, CFL2, CHAC1, CHAC2, CHAF1B, CHCHD1, CHCHD2, CHCHD4, CHCHD7, CHD1L, CHD4, CHEK2, CHERP, CHIC1, CHKA, CHKB,
CHM, CHMP2A, CHMP3, CHMP5, CHORDC1, CHRAC1, CHRNA9, CHST10, CHST12, CHTF18, CIAO1, CIAPIN1, CIRBP, CISD1, CISD2, CISH, CITED2, CITED4, CKAP2, CKAP2L, CKB, CKLF, CKMT1A, CKS1B, CKS2,
CLASRP, CLCN3, CLDN12, CLDN4, CLDN5, CLIC1, CLIC4, CLK1, CLK3, CLNS1A, CLP1, CLPB, CLPP, CLSPN, CLU, CLYBL, CMTM3, CMTM6, CNBP, CNIH1, CNKSR3, CNN3, CNNM3, CNOT10, CNOT3,
CNOT9, CNPY2, CNTF, CNTROB, COA3, COASY, COBL, COG1, COG7, COIL, COL18A1, COLGALT1, COMMD1, COMMD10, COMMD3, COMMD6, COMMD7, COMMD8, COMMD9, COMT, COMTD1, COPS2, COPS3, COPS8, COPZ1,
COQ10A, COQ10B, COQ3, COQ6, COQ8A, CORO1C, COX11, COX15, COX17, COX18, COX19, COX5A, COX5B, COX6C, COX7A2, COX7A2L, COX7B, COX7C, COX8A, COXFA4, CPN1, CPNE1, CPNE3, CPSF1, CPSF2,
CPSF3, CPT1A, CPT1C, CRADD, CRBN, CRCP, CREBBP, CREBZF, CREG1, CRIP1, CRIP2, CRK, CRLF3, CRMP1, CRNKL1, CROT, CRTAC1, CRTAP, CRYZL1, CS, CSE1L, CSF2RA, CSGALNACT2, CSNK1D, CSNK1G1,
CSRNP1, CSRP2, CST3, CSTF2, CSTF2T, CTBP1, CTBP2, CTBS, CTH, CTNNAL1, CTNNB1, CTNS, CTPS1, CTPS2, CTSA, CTSB, CTSD, CTSL, CTSZ, CTXN1, CUEDC2, CUL5, CUL7, CUX1, CWF19L1,
CXADR, CXCR4, CYB561D1, CYB5B, CYB5D2, CYB5R1, CYB5R2, CYC1, CYP20A1, CYP51A1, D2HGDH, DAAM1, DACT2, DALRD3, DAP3, DARS1, DARS2, DAZAP1, DAZAP2, DBT, DCAF11, DCAF7, DCAKD, DCBLD2, DCK,
DCLK2, DCLRE1A, DCP1A, DCP1B, DCPS, DCTD, DCTN2, DCTN3, DCUN1D2, DDAH1, DDB2, DDI2, DDIT3, DDIT4, DDOST, DDX1, DDX11, DDX17, DDX18, DDX19A, DDX20, DDX23, DDX28, DDX39A, DDX3X,
DDX41, DDX42, DDX47, DDX5, DDX51, DDX54, DDX55, DDX59, DDX6, DECR1, DEF8, DEGS1, DEK, DENND1A, DENND2B, DENND3, DENND4C, DENR, DEPDC1B, DEPDC7, DERA, DET1, DFFB, DGAT2, DGCR2,
DGKE, DHCR24, DHDDS, DHDH, DHFR, DHODH, DHRS13, DHRS7B, DHTKD1, DHX15, DHX16, DHX30, DHX32, DHX35, DHX40, DHX57, DHX8, DIABLO, DIDO1, DIMT1, DIS3, DIXDC1, DLAT, DLC1, DLGAP5,
DLST, DMAP1, DMWD, DNAAF5, DNAJA1, DNAJA3, DNAJB1, DNAJB12, DNAJB9, DNAJC10, DNAJC11, DNAJC12, DNAJC16, DNAJC18, DNAJC24, DNAJC5, DNAJC7, DNAJC8, DNM1L, DNM2, DNTTIP2, DOCK5, DOCK6, DOLK, DOP1B,
DPF2, DPH3, DPH6, DPH7, DPM1, DPM2, DPP4, DPP7, DPP8, DPPA2, DPPA4, DPYS, DR1, DRC8, DSCR8, DSE, DSEL, DSG2, DTD1, DTL, DTX3, DTX3L, DTYMK, DUS3L, DUS4L,
DUSP1, DUSP11, DUSP12, DUSP19, DUSP28, DUSP7, DUSP9, DUT, DXO, DYM, DYNC1H1, DYNC1LI2, DYNLL1, DYNLL2, E2F3, E2F4, E2F5, E2F7, E2F8, E4F1, EAF2, EARS2, EBNA1BP2, EBP, EBPL,
ECD, ECE1, ECHDC2, ECHS1, ECI1, ECI2, ECT2, EDC3, EDC4, EDEM3, EED, EEF1A1, EEF1AKMT1, EEF1B2, EEF1D, EEF1E1, EEF1G, EEF2, EEFSEC, EFNA1, EFNA4, EFTUD2, EGR1, EHD2, EID1,
EIF1, EIF1AY, EIF2AK2, EIF2AK4, EIF2B2, EIF2B4, EIF2D, EIF2S1, EIF2S2, EIF3A, EIF3B, EIF3E, EIF3F, EIF3G, EIF3H, EIF3I, EIF3K, EIF4A1, EIF4A2, EIF4B, EIF4E2, EIF4EBP1, EIF4H, EIF5A, EIF5B,
EIF6, ELAC2, ELAVL3, ELF1, ELF3, ELK4, ELL, ELL2, ELMOD2, ELOVL6, ELP2, EMB, EMC3, EMC6, EMC8, EME1, EMG1, EMP1, ENAH, ENDOG, ENG, ENO1, ENSA, ENTPD5, ENY2,
EPB41L1, EPC2, EPCAM, EPDR1, EPHA2, EPHA4, EPHB4, EPHX1, EPHX2, EPS15L1, EPS8, ERAS, ERCC4, ERCC6, ERCC6L, ERF, ERI2, ERICH1, ERLIN2, ERN1, ERO1A, ERP44, ESCO1, ESCO2, ESF1,
ESPL1, ESPN, ESRRA, ESRRB, ETAA1, ETFB, ETFRF1, ETHE1, ETNK2, ETS2, ETV4, ETV5, EVL, EWSR1, EXO1, EXOC1, EXOC3L1, EXOC5, EXOC6, EXOG, EXOSC1, EXOSC10, EXOSC2, EXOSC3, EXOSC4,
EXOSC5, EXOSC6, EXOSC8, EXOSC9, EXT1, EXT2, EYA1, EYA3, EZH2, EZR, F11R, F2, F2RL1, F8A1, FADD, FAF2, FAHD1, FAM120C, FAM234A, FANCL, FANCM, FAR1, FARS2, FARSA, FARSB,
FASN, FASTK, FASTKD2, FASTKD3, FAU, FBLN1, FBXL14, FBXL15, FBXL19, FBXL20, FBXL3, FBXL6, FBXO15, FBXO22, FBXO27, FBXO28, FBXO38, FBXO46, FBXO7, FBXW10, FBXW7, FBXW8, FBXW9, FCHO1, FCHO2,
FCSK, FDX1, FDXR, FECH, FEN1, FGF4, FHL3, FIGNL1, FJX1, FKBP11, FKBP3, FKBP4, FKRP, FLAD1, FLNA, FLNB, FLRT3, FMO5, FN1, FNBP1, FNBP1L, FNDC3A, FNIP1, FNTB, FOS,
FOXD3, FOXH1, FOXJ3, FOXN2, FOXN4, FOXO1, FOXO4, FOXRED1, FPGS, FPGT, FRG1, FRMD5, FRS2, FRYL, FSCN1, FSTL1, FTH1, FTO, FTSJ3, FUCA1, FUNDC1, FUS, FUT9, FXN, FZD2,
FZD5, FZD7, FZD8, G3BP1, GABARAPL2, GABBR1, GABRE, GADD45A, GALC, GALK1, GALM, GALNT1, GALNT11, GALR3, GALT, GANAB, GANC, GAPVD1, GAR1, GARS1, GATAD1, GATB, GATD1, GBE1, GBX2,
GCA, GCC1, GCDH, GCNT1, GCSH, GDF15, GEMIN2, GEMIN4, GEMIN6, GET1, GET3, GFER, GFM1, GFPT2, GFUS, GGA1, GGA2, GGCX, GGPS1, GGTA1P, GHITM, GIGYF2, GINS4, GIT2, GJA1,
GJB4, GJC1, GK5, GLB1, GLDC, GLG1, GLIPR2, GLT1D1, GLUD1, GLUL, GMFB, GMNN, GMPPB, GMPR, GMPS, GNAI2, GNB1, GNB2, GNB5, GNG13, GNG5, GNL2, GNL3, GNMT, GNPDA1,
GNPNAT1, GNS, GOLGA3, GOLM1, GOLPH3, GORASP1, GORASP2, GOSR1, GOT1, GOT2, GPA33, GPAA1, GPATCH1, GPATCH4, GPBP1, GPD2, GPKOW, GPN1, GPN2, GPN3, GPR107, GPR108, GPR135, GPR180, GPR4,
GPRC5C, GPT2, GPX1, GRHPR, GRIN2D, GRK6, GRPEL1, GRWD1, GSPT2, GSR, GSS, GSTM1, GSTP1, GSTZ1, GTF2A2, GTF2B, GTF2E1, GTF2E2, GTF2F2, GTF2H2, GTF2H5, GTF2IRD2, GTF3C1, GTF3C5, GTPBP1,
GTPBP10, GTPBP3, GTPBP4, GTPBP8, GULP1, GUSB, H1-0, H1-1, H1-10, H1-2, H1-3, H1-5, H1-6, H2AC1, H2AC12, H2AC15, H2AC20, H2AC25, H2AC6, H2AC8, H2AX, H2BC12, H2BC13, H2BC14, H2BC15,
H2BC27P, H2BC3, H2BC6, H3-3A, H3-3B, H3C11, H3C3, H3C7, H4C11, H4C12, H4C14, H4C16, H4C2, H4C3, H4C4, H4C6, H4C8, H6PD, HACD3, HACE1, HADH, HADHB, HAP1, HARS1, HAS3,
HASPIN, HAUS1, HAX1, HBEGF, HBP1, HBS1L, HCFC1, HCFC1R1, HDAC1, HDAC10, HDAC11, HDAC2, HDAC3, HDDC2, HDDC3, HEATR1, HEBP1, HEBP2, HERPUD1, HES1, HES3, HES6, HEXA, HFM1, HIBCH,
HIF1A, HIF3A, HINT2, HIVEP1, HK2, HM13, HMBS, HMG20A, HMGB2, HMGCR, HMGN1, HMGN2, HMOX1, HNRNPA1, HNRNPA2B1, HNRNPAB, HNRNPD, HNRNPDL, HNRNPF, HNRNPH1, HNRNPH3, HNRNPK, HNRNPL, HNRNPM, HNRNPR,
HNRNPU, HORMAD2, HP1BP3, HPCAL1, HPS3, HPS6, HRAS, HS3ST3B1, HSBP1, HSD17B10, HSD17B12, HSD17B14, HSD17B8, HSD3B7, HSP90AA1, HSP90AB1, HSP90B1, HSPA13, HSPA2, HSPA4, HSPA5, HSPA8, HSPA9, HSPBAP1, HSPD1,
HSPE1, HTRA2, HUNK, HUS1, HUS1B, HUWE1, HYCC1, HYI, IAH1, IARS2, ICAM1, ICOSLG, ID1, ID2, ID3, IDH1, IDH2, IDH3A, IDH3G, IDI1, IER2, IER3, IER5, IER5L, IFI30,
IFITM1, IFITM2, IFITM3, IFNAR2, IFRD1, IFRD2, IFT20, IFT52, IGBP1, IGF2BP1, IGF2BP2, IGFBP2, IGFBP3, IGFBP7, IGSF9B, IKBKG, IL17RD, IL7, ILF3, IMMP2L, IMP4, IMPA1, IMPACT, INA, ING1,
ING4, INHBB, INO80, INPP5F, INSIG1, INTS11, INTS3, INTS5, INTS6, INTS6L, INTS8, IPO11, IQCC, IQGAP1, IRAG2, IRF1, IRF2BP1, IRF3, IRF6, IRGM, ISOC1, ISYNA1, ITCH, ITFG2, ITGA5,
ITM2B, ITM2C, ITPK1, ITPR1, IVD, IVNS1ABP, JADE2, JAK1, JAM3, JARID2, JMJD6, JPT1, JPT2, JRK, JTB, JUNB, JUP, KANK2, KANK3, KANK4, KAT14, KAT2A, KAT6A, KAT6B, KAT7,
KATNA1, KATNAL1, KBTBD3, KCNAB2, KCNAB3, KCNC3, KCNJ2, KCNK5, KCTD10, KCTD11, KCTD12, KCTD18, KDELR1, KDM3B, KDM5B, KDM5C, KDM6B, KDM8, KDSR, KEAP1, KGD4, KHSRP, KIF13A, KIF13B, KIF15,
KIF18A, KIF1B, KIF20A, KIF20B, KIF22, KIF23, KIF2C, KIF3B, KIF4A, KIRREL2, KIT, KLC1, KLC2, KLF10, KLF11, KLF16, KLF2, KLF3, KLF5, KLF9, KLHDC1, KLHDC7A, KLHL11, KLHL12, KLHL20,
KLHL21, KLHL24, KLHL26, KLHL27, KLHL42, KLHL7, KLHL9, KMT5B, KNL1, KPNA4, KPNA6, KPNB1, KRAS, KRCC1, KRIT1, KRR1, KRTCAP3, KTI12, KYAT3, L1TD1, L3MBTL2, LACTB2, LAGE3, LAMA1, LAMA5,
LAMC1, LAMP1, LAMP2, LANCL2, LAP3, LAPTM4A, LAPTM4B, LARGE2, LARP4B, LARS1, LARS2, LAS1L, LASP1, LCMT1, LDAF1, LDB1, LDHB, LDHD, LDLR, LDLRAD3, LEFTY1, LEFTY2, LEMD1, LENG1, LENG8,
LENG9, LEPROT, LFNG, LIG4, LIMK2, LIN28A, LIN28B, LIN9, LITAF, LLGL1, LMAN1, LMAN2, LMAN2L, LMF1, LMNA, LMNB1, LMNB2, LNX2, LPAR6, LPCAT1, LPCAT3, LPIN1, LRCH3, LRCH4, LRFN4,
LRIG1, LRIG2, LRP11, LRP12, LRP2, LRPAP1, LRR1, LRRC20, LRRC27, LRRC58, LRRC61, LRRC8D, LRRC9, LRRCC1, LSG1, LSM11, LSM12, LSM4, LSM5, LSM6, LSR, LSS, LTA4H, LTBP4, LUC7L,
LUZP1, LXN, LY6E, LY6G6E, LYAR, LYN, LYPLAL1, LYRM1, LYRM7, M6PR, MACROH2A2, MAD2L1, MAD2L1BP, MAD2L2, MAFF, MAGEB3, MAGED1, MAGEH1, MAGOH, MAN2B1, MAN2C1, MANF, MAOA, MAP2K1, MAP2K7,
MAP3K2, MAP4K3, MAP4K4, MAP4K5, MAP6D1, MAPK1, MAPK11, MAPK3, MAPK4, MAPK7, MAPK8, MAPKAPK3, MAPRE2, MARCKSL1, MARK2, MARS1, MASTL, MAT2A, MATN2, MATR3, MAZ, MBD4, MBIP, MBOAT2, MBTPS2,
MCAM, MCAT, MCCC1, MCFD2, MCL1, MCM2, MCM6, MCM7, MCM9, MCRS1, MCTS1, MCTS2, MDFIC, MDH1, MDH2, MDK, MDM4, MEA1, MECP2, MED10, MED11, MED15, MED16, MED21, MED24,
MED26, MED27, MED28, MED7, MED8, MED9, MELK, MEPCE, MESD, MEST, METAP1, METTL1, METTL15, METTL27, METTL8, MEX3C, MEX3D, MGAT5, MICU1, MICU2, MIDN, MIER1, MIER2, MIER3, MIF,
MINK1, MINPP1, MIPEP, MIS12, MIX23, MKKS, MKLN1, MKRN1, MKRN3, MLH1, MLH3, MLST8, MMAB, MMACHC, MMGT1, MMP11, MMRN2, MMS19, MNAT1, MND1, MNT, MOB3B, MOG, MORC1, MORF4L1,
MORF4L2, MOS, MOSPD1, MOSPD3, MOV10, MPC1, MPG, MPHOSPH10, MPHOSPH6, MPHOSPH9, MPND, MPP1, MPPE1, MPV17, MPV17L, MPZL2, MREG, MRM1, MRM2, MRPL1, MRPL10, MRPL11, MRPL13, MRPL15, MRPL17,
MRPL19, MRPL2, MRPL22, MRPL23, MRPL24, MRPL28, MRPL3, MRPL30, MRPL33, MRPL34, MRPL35, MRPL36, MRPL38, MRPL4, MRPL40, MRPL41, MRPL44, MRPL45, MRPL47, MRPL48, MRPL50, MRPL55, MRPL58, MRPS11, MRPS12,
MRPS14, MRPS15, MRPS17, MRPS18A, MRPS18B, MRPS2, MRPS22, MRPS23, MRPS24, MRPS28, MRPS30, MRPS31, MRPS33, MRPS6, MSC, MSH2, MSH4, MSH5, MSMO1, MSN, MSRB2, MT2A, MTA2, MTARC2, MTCH2,
MTERF3, MTERF4, MTFMT, MTFR1, MTHFD1L, MTHFD2, MTHFR, MTIF3, MTMR3, MTMR7, MTMR9, MTPAP, MTPN, MTR, MTREX, MTRF1, MTRF1L, MTUS1, MTX1, MTX2, MUS81, MVP, MXI1, MXRA7, MYBL2,
MYC, MYG1, MYH9, MYL4, MYL6, MYLIP, MYNN, MYO1B, MYO1E, MYO5A, MZF1, N4BP2, NAA10, NAA20, NAA38, NAAA, NABP1, NACA, NADSYN1, NAE1, NANOS1, NANS, NAP1L1, NAPA, NAPB,
NARS1, NARS2, NASP, NAT10, NAT14, NAXE, NBN, NBR1, NCAN, NCAPD3, NCAPH2, NCDN, NCEH1, NCK1, NCK2, NCKIPSD, NCOA2, NCOA5, NCSTN, NDC1, NDC80, NDEL1, NDFIP1, NDN, NDOR1,
NDRG1, NDST2, NDUFA1, NDUFA10, NDUFA12, NDUFA2, NDUFA3, NDUFA6, NDUFA8, NDUFB10, NDUFB3, NDUFB7, NDUFB8, NDUFC1, NDUFS2, NDUFS3, NDUFS6, NDUFS7, NDUFV1, NDUFV2, NECTIN2, NEDD4, NEIL3, NEK1, NEK3,
NEK6, NEK7, NEK8, NELFCD, NEMF, NENF, NET1, NFATC2IP, NFE2L2, NFKBIA, NFYA, NFYC, NGDN, NGFR, NGLY1, NGRN, NHEJ1, NHERF1, NHLRC1, NHP2, NIBAN3, NIFK, NIPA1, NIPA2, NISCH,
NIT2, NKAIN2, NKX3-1, NLE1, NLGN2, NLN, NMD3, NME1, NME2, NME3, NME4, NMT1, NOB1, NOC3L, NOCT, NODAL, NOL11, NOL6, NOL7, NOL9, NOLC1, NONO, NOP10, NOP14, NOP56,
NOTCH2, NOTCH4, NPAS4, NPC2, NPHP4, NPPB, NPRL3, NPTX2, NQO1, NQO2, NR0B1, NR1D1, NR1H2, NR6A1, NRARP, NRAS, NRF1, NRIP1, NRIP3, NRM, NRN1L, NRROS, NSD1, NSDHL, NSF,
NSMCE1, NSMCE3, NSUN4, NSUN6, NT5C, NT5C2, NT5C3B, NT5DC1, NT5M, NUBP1, NUBP2, NUBPL, NUCKS1, NUCLEOLIN, NUDC, NUDCD2, NUDCD3, NUDT13, NUDT16, NUDT19, NUDT2, NUDT21, NUDT3, NUDT4, NUDT5,
NUDT6, NUDT8, NUFIP1, NUP133, NUP153, NUP160, NUP35, NUP42, NUP54, NUP62, NUP88, NUP93, NUP98, NUSAP1, NUTF2, NWD1, NXF1, NXT1, OAT, OAZ1, OCIAD1, ODC1, ODF2L, OGDH, OGDHL,
OGFOD2, OGFR, OGT, OIP5, OMA1, OPA1, OPA3, OPLAH, ORAI3, ORC1, ORC3, ORC4, ORC5, ORC6, OSBPL11, OSBPL8, OSGEPL1, OTUB1, OTUD6B, OTUD7B, OVCA2, OXA1L, OXSM, P2RX7, P3H3,
P4HA1, P4HB, PA2G4, PACSIN3, PAF1, PAFAH1B1, PAFAH1B3, PAIP1, PAIP2, PAK1IP1, PAK2, PALB2, PAN2, PANK2, PAOX, PAPOLA, PAPOLB, PAPOLG, PAQR3, PARK7, PARL, PARN, PARP1, PARP12, PARP2,
PARP9, PARS2, PARVB, PATJ, PAWR, PCBD2, PCBP1, PCF11, PCGF2, PCGF6, PCK2, PCMTD2, PCNA, PCNT, PCOLCE, PCOLCE2, PCSK7, PCTP, PCYOX1L, PDCD10, PDCD2, PDCD2L, PDCD5, PDCD6, PDCL,
PDGFA, PDHA1, PDHX, PDIA3, PDIA6, PDK1, PDLIM1, PDLIM5, PDLIM7, PDPK1, PDPN, PDRG1, PDXP, PDZD4, PECR, PEF1, PEG10, PELI1, PELO, PELP1, PEPD, PERP, PES1, PEX1, PEX10,
PEX11A, PEX14, PEX19, PEX2, PEX26, PEX6, PEX7, PFDN1, PFDN2, PFDN6, PFKFB3, PFKL, PFN1, PGAM5, PGAP3, PGAP6, PGD, PGK1, PGM2, PGM3, PGRMC1, PHAX, PHB1, PHC3, PHF20,
PHF21B, PHF5A, PHIP, PHLDA2, PHLDA3, PHTF1, PHTF2, PI4K2A, PI4K2B, PI4KA, PIAS1, PIAS3, PICALM, PICK1, PIGA, PIGF, PIGH, PIGK, PIGN, PIGP, PIGQ, PIGU, PIGV, PIGW, PIGY,
PIK3CB, PIK3R1, PIK3R4, PIKFYVE, PIM1, PIM3, PIN4, PIP4P1, PIP5K1A, PIP5K1B, PIP5K1C, PIPOX, PIR, PISD, PITPNA, PITPNC1, PITRM1, PITX2, PJA1, PKD1, PKLR, PKM, PKMYT1, PKN2, PKP4,
PLA2G4E, PLA2G6, PLA2G7, PLAGL2, PLAUR, PLCB4, PLCXD1, PLEKHA1, PLEKHB1, PLEKHB2, PLEKHF1, PLEKHG5, PLIN2, PLK1, PLK2, PLK4, PLLP, PLP2, PLPBP, PLPP2, PLPP3, PLRG1, PLTP, PLXNB1, PMAIP1,
PMF1, PML, PMM1, PMPCA, PMPCB, PMS1, PMVK, PNKP, PNN, PNO1, PNPLA2, PNPLA3, PNPLA6, PNRC1, PNRC2, POFUT2, POFUT4, POGLUT2, POGLUT3, POLA1, POLB, POLD1, POLE, POLE2, POLE4,
POLG, POLH, POLI, POLN, POLR1D, POLR1E, POLR1F, POLR2C, POLR2E, POLR2F, POLR2G, POLR3B, POLR3E, POLR3G, POLR3H, POLR3K, POMGNT1, PON3, POR, POU4F2, PPA2, PPARGC1B, PPCDC, PPCS, PPHLN1,
PPIA, PPIC, PPID, PPIE, PPIF, PPM1B, PPM1J, PPME1, PPP1R12B, PPP1R14A, PPP1R14B, PPP1R2, PPP1R27, PPP1R3C, PPP1R3F, PPP1R7, PPP2CA, PPP2CB, PPP2R1A, PPP2R2A, PPP2R3C, PPP2R5A, PPP2R5C, PPP3CB, PPP3R1,
PPP5C, PPP6C, PPP6R3, PPRC1, PPT1, PPWD1, PRAMEF12, PRC1, PRCC, PRDM1, PRDM2, PRDM4, PRDM5, PRDX1, PRDX2, PRDX3, PRDX4, PRDX6, PRELID2, PRELID3A, PRIM1, PRKAA1, PRKAR1A, PRKAR2B, PRKCI,
PRKCSH, PRKDC, PRMT1, PRMT2, PRMT3, PRMT5, PRMT6, PRMT8, PRNP, PRODH, PROS1, PRP4K, PRPF18, PRPF19, PRPF31, PRPF4, PRPF40A, PRPF8, PRPS1, PRPS2, PRPSAP2, PRR3, PRRC1, PRUNE1, PSAT1,
PSMA1, PSMA2, PSMA3, PSMA5, PSMA7, PSMB1, PSMB3, PSMB5, PSMB7, PSMC3IP, PSMC6, PSMD1, PSMD11, PSMD12, PSMD13, PSMD5, PSMD6, PSMD7, PSMD9, PSMF1, PSMG1, PSMG2, PSPC1, PSRC1, PSTK,
PTBP1, PTCD1, PTCD3, PTCH1, PTDSS1, PTDSS2, PTEN, PTPA, PTPMT1, PTPN1, PTPN2, PTPRK, PTRH2, PTTG1IP, PUM1, PUM2, PUS3, PUS7, PWP1, PWP2, PXT1, PYCR1, PYCR2, PYCR3, QRICH1,
QSOX2, QTGAL, QTRT1, R3HDM1, RAB10, RAB11B, RAB11FIP1, RAB19, RAB1B, RAB22A, RAB23, RAB34, RAB3IP, RAB5A, RAB5B, RAB9A, RABAC1, RABEPK, RABGAP1, RABGGTA, RABIF, RAC1, RACGAP1, RACK1, RAD23B,
RAD51AP1, RAD51D, RAD52, RAD54L2, RAD9A, RAD9B, RAE1, RALY, RAN, RANBP1, RANBP10, RANBP17, RANBP2, RANBP3, RANGAP1, RARS1, RASD1, RASL11A, RASL11B, RASSF1, RASSF7, RAVER2, RBBP5, RBBP7, RBBP9,
RBCK1, RBM10, RBM14, RBM15, RBM18, RBM3, RBM38, RBM39, RBM41, RBM5, RBM6, RBMX, RBPMS, RBPMS2, RBX1, RCBTB2, RCC1, RCC2, RCCD1, RCHY1, RCL1, RCN1, RCN2, RCN3, RDH11,
RDH13, RDH14, REEP5, RENBP, REST, RETSAT, REV3L, REXO2, REXO4, RFC2, RFC3, RFC5, RFESD, RFK, RFT1, RFWD3, RFX7, RFXAP, RGMB, RGS12, RGS9BP, RHEBL1, RHOBTB2, RHOT1, RHOT2,
RHPN2, RIBC1, RIC8B, RIGI, RIMS2, RING1, RIOK2, RIPK3, RIPPLY1, RLIM, RLN1, RLN3, RMI1, RMND1, RNASEH2B, RNASEH2C, RND1, RND3, RNF10, RNF122, RNF125, RNF135, RNF138, RNF141, RNF144A,
RNF146, RNF166, RNF168, RNF17, RNF170, RNF2, RNF25, RNF34, RNF38, RNF41, RNF44, RNF6, RNF8, RNGTT, RNH1, RNMT, RNPEP, RNPS1, ROBO1, ROBO4, ROGDI, RPA1, RPA2, RPA3, RPE,
RPF1, RPF2, RPL10, RPL10A, RPL11, RPL12, RPL13A, RPL15, RPL17, RPL18, RPL18A, RPL19, RPL21, RPL22L1, RPL23A, RPL24, RPL26, RPL27, RPL27A, RPL28, RPL29, RPL3, RPL30, RPL31, RPL32,
RPL35, RPL36A, RPL36AL, RPL37, RPL37A, RPL39, RPL4, RPL41, RPL6, RPL7, RPL7A, RPL7L1, RPL8, RPLP1, RPLP2, RPN1, RPN2, RPP14, RPP21, RPP38, RPP40, RPS10, RPS11, RPS12, RPS14,
RPS15, RPS15A, RPS16, RPS17, RPS18, RPS2, RPS20, RPS21, RPS23, RPS24, RPS27, RPS27A, RPS27L, RPS28, RPS3, RPS3A, RPS5, RPS6, RPS6KA5, RPS6KB1, RPS7, RPS8, RPS9, RPSA, RRAGA,
RRAGB, RRAS2, RRBP1, RRM1, RRM2, RRM2B, RRN3, RRP15, RRP9, RSBN1, RSBN1L, RSL1D1, RSRC1, RSRC2, RTCA, RTEL1, RTKN2, RTN3, RTN4IP1, RUVBL2, RXYLT1, RYR1, S100A10, S100A11, S100A13,
S100A6, S1PR2, S1PR3, SAC3D1, SAFB2, SALL1, SALL4, SAMD10, SAMD8, SAMHD1, SARS1, SART3, SASH1, SAT1, SBNO2, SCAF11, SCAMP3, SCAMP4, SCAMP5, SCAND1, SCARB1, SCFD1, SCLT1, SCLY, SCML2,
SCNM1, SCO1, SCPEP1, SCRN3, SCYL2, SDAD1, SDC1, SDC4, SDCBP, SDF4, SDHB, SDHC, SEC11A, SEC13, SEC14L4, SEC22A, SEC22B, SEC23B, SEC23IP, SEC24A, SEC24D, SEC61A2, SEC62, SECISBP2, SEH1L,
SEL1L, SELENOW, SENP1, SENP6, SENP8, SEPHS2, SERBP1, SERINC1, SERINC3, SERPINI1, SERTAD2, SESN2, SET, SETD5, SETX, SF3A1, SF3A2, SF3A3, SF3B3, SF3B5, SFN, SFPQ, SFRP2, SFXN2, SFXN5,
SGF29, SGK1, SGO1, SGPL1, SGSM3, SGTA, SH2D4B, SH3BGRL2, SH3BGRL3, SH3BP2, SHARPIN, SHCBP1, SHISA5, SHMT1, SHMT2, SHPRH, SHQ1, SIAE, SIAH2, SIGIRR, SIGMAR1, SIN3B, SINHCAF, SIRT1, SKAP2,
SKIC8, SKIL, SKP1, SKP2, SLAIN1, SLBP, SLC11A2, SLC12A2, SLC12A4, SLC12A7, SLC15A4, SLC16A1, SLC16A3, SLC17A5, SLC18A1, SLC19A1, SLC19A2, SLC1A3, SLC1A4, SLC1A5, SLC20A1, SLC20A2, SLC25A10, SLC25A11, SLC25A12,
SLC25A13, SLC25A17, SLC25A19, SLC25A22, SLC25A26, SLC25A27, SLC25A3, SLC25A30, SLC25A32, SLC25A33, SLC25A38, SLC25A40, SLC25A46, SLC25A5, SLC26A11, SLC26A2, SLC26A8, SLC27A3, SLC29A1, SLC2A1, SLC2A3, SLC30A1, SLC30A2, SLC30A5, SLC30A6,
SLC30A7, SLC30A9, SLC31A2, SLC33A1, SLC35A4, SLC35B1, SLC35B2, SLC35B3, SLC35B4, SLC35C1, SLC35F2, SLC38A12, SLC38A4, SLC39A10, SLC39A4, SLC39A7, SLC3A2, SLC41A1, SLC43A2, SLC44A2, SLC4A11, SLC4A7, SLC5A11, SLC66A2, SLC68A1,
SLC6A7, SLC6A9, SLC71A1, SLC71A2, SLC7A1, SLC7A3, SLC7A5, SLC7A6, SLC9A1, SLC9A5, SLC9A8, SMAD1, SMAD7, SMAP2, SMARCAD1, SMARCB1, SMARCE1, SMC1B, SMC2, SMC4, SMC5, SMO, SMOC1, SMPD4, SMPDL3B,
SMS, SMTN, SMUG1, SMYD3, SMYD5, SNAI3, SNAP29, SNAPC3, SNAPC4, SNAPIN, SND1, SNED1, SNIP1, SNN, SNRPA1, SNRPB, SNRPC, SNRPD1, SNRPD2, SNRPD3, SNRPE, SNRPN, SNU13, SNUPN, SNX1,
SNX12, SNX14, SNX15, SNX16, SNX18, SNX2, SNX27, SNX30, SNX8, SOAT2, SOCS1, SOCS2, SOCS3, SOD1, SOD2, SOHLH2, SON, SORBS1, SOS1, SOX12, SOX2, SOX4, SP2, SP3, SPAG1,
SPAG16, SPAG4, SPATA17, SPATA6, SPC24, SPC25, SPCS2, SPCS3, SPDL1, SPG7, SPINT2, SPN, SPOP, SPP1, SPRED1, SPRED2, SPRY2, SPRYD4, SPTLC1, SQSTM1, SRA1, SRD5A3, SREBF1, SRI, SRM,
SRP68, SRP72, SRP9, SRPRB, SRRM1, SRSF2, SRSF3, SRSF5, SRSF6, SRSF7, SSB, SSBP1, SSNA1, SSR1, SSR2, SSR3, SSX2IP, ST13, ST14, ST6GALNAC2, ST8SIA1, STAC2, STARD3NL, STARD5, STAT2,
STAT6, STC2, STEAP2, STEAP3, STIMATE, STK16, STK17B, STK3, STK31, STK38, STK4, STMN1, STMN2, STN1, STOML1, STOML2, STUB1, STX17, STX1A, STX3, STXBP6, STYX, STYXL2, SUB1, SUCLA2,
SUCLG1, SUCLG2, SUFU, SUGP2, SUMF1, SUMF2, SUMO1, SUMO3, SUN1, SUPT6H, SURF1, SURF4, SUSD2, SUV39H1, SWAP70, SYAP1, SYCE2, SYCP3, SYN3, SYNJ2BP, SYT14, SYT9, TAB1, TACC1, TACC2,
TACC3, TADA3, TAF10, TAF11, TAF13, TAF15, TAF1C, TAF1D, TAF6, TAF6L, TAF7, TAF8, TAFAZZIN, TAGLN3, TAMALIN, TANC1, TANGO6, TAPBPL, TARBP2, TARDBP, TARS2, TARS3, TASP1, TATDN1, TAX1BP1,
TBC1D10B, TBC1D14, TBC1D15, TBC1D17, TBC1D19, TBC1D23, TBC1D25, TBC1D31, TBC1D5, TBC1D8B, TBC1D9, TBC1D9B, TBCA, TBCC, TBCD, TBL1XR1, TBL3, TBX20, TBX3, TCEAL8, TCEAL9, TCERG1, TCFL5, TCOF1, TCP1,
TCP11, TCP11L2, TDH, TDP2, TEAD2, TEAD4, TEF, TEK, TENM4, TEP1, TERF1, TERT, TESK2, TESMIN, TEX19, TEX264, TFAM, TFB1M, TFB2M, TFG, TFPI, TGDS, TGIF1, TGOLN2, TGS1,
THAP1, THAP3, THAP4, THG1L, THNSL1, THOC3, THOC6, THOP1, THRA, THRAP3, THTPA, THUMPD1, TIA1, TICAM2, TIGD2, TIMM10, TIMM13, TIMM17A, TIMM22, TIMM50, TIMM8B, TIMM9, TIMP1, TIMP2, TIPARP,
TIPIN, TIPRL, TJAP1, TJP1, TK1, TK2, TKFC, TKT, TLCD1, TLCD5, TLE1, TLK1, TLNRD1, TLR2, TM2D1, TM2D3, TM7SF2, TM9SF1, TM9SF2, TM9SF4, TMBIM1, TMBIM6, TMC8, TMED1, TMED4,
TMED8, TMEFF1, TMEM101, TMEM102, TMEM106A, TMEM11, TMEM115, TMEM123, TMEM126A, TMEM126B, TMEM128, TMEM134, TMEM138, TMEM143, TMEM14A, TMEM14C, TMEM160, TMEM161B, TMEM165, TMEM168, TMEM17, TMEM177, TMEM18, TMEM184C, TMEM185B,
TMEM186, TMEM208, TMEM33, TMEM38B, TMEM39B, TMEM41A, TMEM47, TMEM50A, TMEM59, TMEM62, TMEM63B, TMEM64, TMEM69, TMEM79, TMEM80, TMEM86A, TMEM87B, TMEM88, TMEM9, TMEM97, TMIE, TMOD3, TMSB4X, TMUB1, TMX2,
TMX3, TMX4, TNFRSF10B, TNFRSF12A, TNFRSF1B, TNFRSF21, TNFSF13, TNIP1, TNIP2, TNK1, TNPO1, TNRC6A, TNRC6C, TNS3, TOB1, TOB2, TOE1, TOM1, TOM1L1, TOMM34, TOMM40L, TOMM70, TONSL, TOP1, TOP3A,
TOPORS, TOR1A, TOR1AIP1, TOR2A, TOR3A, TPBG, TPD52L1, TPD52L2, TPGS1, TPI1, TPM3, TPMT, TPP1, TPP2, TPRA1, TPT1, TPX2, TRA2A, TRA2B, TRAP1, TRAPPC12, TRAPPC3, TRAPPC5, TRAPPC6A, TRAPPC6B,
TRDMT1, TRH, TRIAP1, TRIB3, TRIM11, TRIM26, TRIM27, TRIM28, TRIM33, TRIM35, TRIM39, TRIM41, TRIM52, TRIM54, TRIM56, TRIM59, TRIM6, TRIM71, TRIM72, TRIM8, TRIOBP, TRIP10, TRIT1, TRMT1, TRMT10A,
TRMT10C, TRMT5, TRMU, TRNAU1AP, TRNT1, TRO, TRUB1, TRUB2, TSC1, TSC2, TSFM, TSGA10, TSKU, TSN, TSPAN15, TSPAN3, TSPAN31, TSPAN32, TSPYL2, TSR1, TSR2, TSSC4, TTC1, TTC12, TTC14,
TTC21B, TTC32, TTC4, TTC5, TTC9C, TTF1, TTYH2, TUBA1A, TUBA1B, TUBA1C, TUBA4A, TUBB2A, TUBB2B, TUBB3, TUBB4B, TUBB6, TUBE1, TUBG1, TULP3, TUSC2, TUT1, TVP23B, TWSG1, TXLNB, TXN2,
TXNDC17, TXNDC5, TXNDC9, TXNIP, TXNL4A, TYK2, TYMS, TYW1, TYW2, TYW3, U2AF1, UAP1L1, UBA1, UBA5, UBAP1, UBAP2, UBAP2L, UBC, UBE2A, UBE2B, UBE2C, UBE2D1, UBE2E1, UBE2G2, UBE2K,
UBE2L3, UBE2Q2, UBE2R2, UBE2T, UBE2V1, UBE2Z, UBE3C, UBE4A, UBE4B, UBFD1, UBIAD1, UBL3, UBQLN2, UBQLN4, UBXN4, UBXN6, UCK2, UCKL1, UCP2, UEVLD, UFC1, UFM1, UGGT1, UHMK1, UHRF1,
UIMC1, ULK1, UMPS, UNC119, UNK, UPF3B, UQCR11, UQCRB, UQCRC1, UQCRC2, UQCRH, UQCRQ, URM1, UROD, UROS, USP10, USP11, USP14, USP15, USP19, USP21, USP22, USP3, USP40, USP46,
USP7, USP9X, UTF1, UTP15, UTP18, UTP3, UTRN, UVRAG, UXT, VAMP1, VANGL1, VAPA, VARS2, VASH2, VAT1, VBP1, VCP, VCPIP1, VEGFC, VIM, VKORC1, VPS13A, VPS13C, VPS18, VPS25,
VPS26A, VPS37A, VPS39, VPS41, VPS45, VPS53, VRK1, VRK2, VTI1B, VWA1, WARS2, WASF1, WASF2, WASF3, WASHC3, WBP2, WBP4, WDFY2, WDR13, WDR18, WDR24, WDR26, WDR31, WDR35, WDR36,
WDR37, WDR4, WDR41, WDR44, WDR45, WDR47, WDR48, WDR6, WDR74, WDR75, WDR77, WEE1, WHAMM, WLS, WNK1, WRAP53, WRN, WRNIP1, WSB1, WSB2, WWTR1, XKR5, XKR7, XPA, XPO1,
XPO4, XPO6, XRCC1, XRCC2, XRCC3, XRCC5, XRCC6, XYLB, YAP1, YARS1, YBX1, YBX3, YEATS2, YIF1A, YIPF1, YIPF2, YIPF4, YIPF6, YJU2, YJU2B, YTHDF2, YWHAE, ZBTB1, ZBTB14, ZBTB2,
ZBTB48, ZBTB6, ZBTB7A, ZC3H11A, ZC3H12A, ZC3H7A, ZC3H7B, ZC3H8, ZC3HAV1, ZC3HAV1L, ZC3HC1, ZCCHC10, ZCCHC3, ZCCHC4, ZCCHC8, ZDHHC13, ZDHHC17, ZDHHC20, ZDHHC6, ZFAND1, ZFAND5, ZFAND6, ZFAT, ZFHX3, ZFP2,
ZFP36, ZFP36L1, ZFP36L2, ZFP37, ZFP42, ZFP57, ZFP90, ZFR, ZFX, ZFYVE26, ZGPAT, ZIC3, ZIK1, ZKSCAN1, ZKSCAN3, ZMAT2, ZMAT3, ZMPSTE24, ZMYM1, ZMYM2, ZMYM6, ZNF106, ZNF112, ZNF18, ZNF235,
ZNF250, ZNF280B, ZNF280D, ZNF394, ZNF638, ZNG1A, ZNHIT2, ZNHIT3, ZNRD2, ZPBP, ZRSR2, ZRSR2P1, ZSCAN12, ZSCAN21, ZSCAN22, ZSWIM1, ZSWIM3, ZSWIM4, ZYG11B, ZZZ3
